Relations of Homo sapiens ARL8A in MSigDB transcription factor motif sets, through Pathway Commons

ARL8A has its expression controlled by CREB1; ESRRA; SP1.